Organism: Homo sapiens
Source: Harmonizome dataset GeneRIF Biological Term Annotations
Set type: biological term
Association: gene-biological term associations from literature-supported statements describing functions of genes
Measurement: association by literature curation

Genes (214):
GSTM1, GDF15, VDR, CDC42BPA, STAT5B, CP, MAPK14, SMAD7, IL6, VHL, FYN, BMP2, PHYH, B2M, MAP3K5, ALAS2, SNCA, GAST, COASY, ID1, WDR45, TNFRSF1B, PPARGC1A, SERPINA1, HPX,
NOS2, SLC48A1, CYP7A1, HFE, SLC40A1, HEPH, BRIP1, FN1, ACO2, ISCU, ITGA2B, SDHB, IKBKB, MELTF, NDFIP1, CXCL8, TWSG1, GLRX5, CIAO2B, FTMT, VDAC2, MAPK1, MTOR, FA2H, SELP,
TFRC, CA1, MEIS1, SLC39A8, STAT5A, PCBP2, PRKAB1, TP53, PAH, PLA2G6, GHRL, SLC25A28, ITCH, KDM4C, FECH, RASD2, CCL2, CALR, PROM1, ICAM1, MIR485, ALKBH3, ATP13A2, MIRLET7D, OGFOD1,
SLC39A14, SLC6A3, STIP1, CIAO1, BTBD9, HLA-A, CYBRD1, MAPK3, RBP4, PLA2G7, LTF, SRSF7, NDRG1, ALDOA, APP, HBA1, SLC11A1, IL10, WRN, MIR210, STAT1, CA2, C19orf12, IFNGR1, SLC11A2,
TNFRSF1A, DOHH, MIF, HBB, BRCA1, HIF1AN, HMOX1, MYC, UBE2D1, CETP, IREB2, BMPR2, IDO2, PCBP1, HIF1A, CHIT1, F2, AHSP, ALOX5, SERPINE1, ABCB7, HJV, TLR4, TNF, ELANE,
JAK1, GCLM, CYP2E1, MMP1, CBS, NCOA4, RRM2B, FGF23, MDM2, BCS1L, CACNA2D3, RELA, EIF3A, GSTT1, IFNG, NR1H3, PSENEN, ACVR1, APOE, PRNP, CIAO2A, HAMP, FTH1, MAPK8, ALB,
EPO, HLA-G, NFE2L2, FAS, FXN, ADIPOQ, STEAP3, NAMPT, JMJD6, SSB, BGLAP, FTL, BMP6, IDO1, CHI3L1, HBA2, CUBN, FDX1, ITGB3, IL1B, ACP5, PANK2, AGT, EPAS1, PCSK7,
CHMP2B, DGUOK, GCLC, ALKBH7, LEAP2, TF, CISD1, SOD2, MB, VCAM1, MTHFR, HERC2, MPO, PHB1, GLRX3, DDIT3, TGFB1, LCN2, FBXL5, TFR2, DMRT1, INS, ACO1, SF3B1, PON1,
STEAP2, ATM, ABCB1, LGALS3, SOD1, AP1M2, OPA1, CYBA, HP, TMPRSS6, BDH2, FLVCR1, HLA-B, NOX1

Gene set: iron
